# positive regulation of fructose 1,6-bisphosphate 1-phosphatase activity (GO:0060550)

Organism: Homo sapiens
Source: miEAA, GO Annotations indirect mature

microRNAs (10):
- hsa-miR-125a-5p
- hsa-miR-15a-5p
- hsa-miR-15b-5p
- hsa-miR-16-5p
- hsa-miR-181a-5p
- hsa-miR-24-3p
- hsa-miR-26b-5p
- hsa-miR-27a-3p
- hsa-miR-29b-3p
- hsa-miR-409-3p
